Organism: Danio rerio
Source: FishEnrichr library Phenotype GeneRIF Predicted zscore
Set type: genes predicted for the term from their co-expression with genes already linked to it

Genes (85):
- dhh (desert hedgehog signaling molecule)
- rab1ab (RAB1A, member RAS oncogene family b)
- klf6a (KLF transcription factor 6a)
- myo1cb (myosin Ic, paralog b)
- aqp1a.1 (aquaporin 1 (Colton blood group) a, tandem duplicate 1)
- pak2a (p21 protein (Cdc42/Rac)-activated kinase 2a)
- ehd1b (EH domain containing 1b)
- ednraa (endothelin receptor type Aa)
- tek (TEK tyrosine kinase, endothelial)
- hoxb8a (homeobox B8a)
- itga2b (integrin subunit alpha 2b)
- dysf (dysferlin, limb girdle muscular dystrophy 2B (autosomal recessive))
- ren (renin)
- lrp2a (low density lipoprotein receptor-related protein 2a)
- slc4a2a (solute carrier family 4 member 2a)
- mmp2 (matrix metallopeptidase 2)
- fn1b (fibronectin 1b)
- itgb3a (integrin subunit beta 3a)
- rab11a (RAB11a, member RAS oncogene family)
- tal1 (T-cell acute lymphocytic leukemia 1)
- rap1b (RAP1B, member of RAS oncogene family)
- sfrp5 (secreted frizzled-related protein 5)
- wls (Wnt ligand secretion mediator)
- ifitm1 (interferon induced transmembrane protein 1)
- pdgfrb (platelet-derived growth factor receptor, beta polypeptide)
- ahr2 (aryl hydrocarbon receptor 2)
- ar (androgen receptor)
- myh11a (myosin, heavy chain 11a, smooth muscle)
- lzts2a (leucine zipper, putative tumor suppressor 2a)
- kdrl (kinase insert domain receptor like)
- spns2 (SPNS lysolipid transporter 2, sphingosine-1-phosphate)
- apln (apelin)
- cbfb (core-binding factor subunit beta)
- rps19 (ribosomal protein S19)
- krit1 (KRIT1 ankyrin repeat containing)
- rpl22 (ribosomal protein L22)
- msna (moesin a)
- stab2 (stabilin 2)
- tmem88a (transmembrane protein 88 a)
- meis1b (Meis homeobox 1 b)
- ddc (dopa decarboxylase)
- rpl36 (ribosomal protein L36)
- etsrp (ETS1-related protein)
- flt4 (fms related receptor tyrosine kinase 4)
- atp1b1a (ATPase Na+/K+ transporting subunit beta 1a)
- atp1a1a.5 (ATPase Na+/K+ transporting subunit alpha 1a, tandem duplicate 5)
- ccn2a (cellular communication network factor 2a)
- stc1l (stanniocalcin 1, like)
- hey2 (hes related family bHLH transcription factor with YRPW motif 2)
- slc26a6l1 (solute carrier family 26 member 6, like 1)
- tpm3 (tropomyosin 3)
- csad (cysteine sulfinic acid decarboxylase)
- s1pr1 (sphingosine-1-phosphate receptor 1)
- acvrl1 (activin A receptor like type 1)
- tspan36 (tetraspanin 36)
- timp2a (TIMP metallopeptidase inhibitor 2a)
- zeb2a (zinc finger E-box binding homeobox 2a)
- dusp6 (dual specificity phosphatase 6)
- slc9a3.2 (solute carrier family 9 member A3, tandem duplicate 2)
- creb3l2 (cAMP responsive element binding protein 3 like 2)
- jdp2b (Jun dimerization protein 2b)
- gas6 (growth arrest specific 6)
- p2rx7 (purinergic receptor P2X, ligand-gated ion channel, 7)
- prkar1aa (protein kinase, cAMP-dependent, regulatory, type I, alpha (tissue specific extinguisher 1) a)
- cyp26b1 (cytochrome P450 family 26 subfamily B member 1)
- dlc (deltaC)
- gfi1b (growth factor independent 1B transcriptional repressor)
- hnf1ba (HNF1 homeobox Ba)
- fli1 (Fli-1 proto-oncogene, ETS transcription factor)
- tgfb1b (transforming growth factor, beta 1b)
- yap1 (Yes1 associated transcriptional regulator)
- mef2aa (myocyte enhancer factor 2aa)
- rbp4 (retinol binding protein 4, plasma)
- igf2b (insulin like growth factor 2b)
- fhl1b (four and a half LIM domains 1b)
- ackr3b (atypical chemokine receptor 3b)
- cnn2 (calponin 2)
- sox18 (SRY-box transcription factor 18)
- tmsb4x (thymosin beta 4 X-linked)
- slc12a3 (solute carrier family 12 member 3)
- mafba (MAF bZIP transcription factor Ba)
- fam53b (family with sequence similarity 53 member B)
- smad1 (SMAD family member 1)
- sele (selectin E)
- lpp (LIM domain containing preferred translocation partner in lipoma)

Set: lymph vessel development
